# secretion

Organism: Sus scrofa
Source: Gene Ontology annotations
Aspect: biological process
Evidence codes: IBA biological aspect of ancestor

The controlled release of a substance by a cell or a tissue.

Genes annotated directly (1):
- UNC13D (unc-13 homolog D): involved in, IBA

Further genes annotated to more specific terms (246):
MTTP, SV2A, EXOC3L4, MON1A, SYT2, RAB26, SYT7, SYNGR1, PRSS12, PRICKLE1, RAB12, FGF10, VAMP7, PDZD11, FSHR, STX1A, MYH9, SVBP, SYT9, EDNRB, RCN3, GRP, RAB27B, NKD2, EFR3A,
A0A286ZMY0, PRRT2, SNX19, FURIN, TMEM79, RAB11FIP2, SLC26A7, KIT, RAB27A, LEP, EXOC3L1, CEL, PPP3CB, SDF4, HNF1A, MIA3, RAB11FIP5, FCER1A, VAMP8, SYT5, DOC2G, BDKRB2, GPAT4, CADPS, TANGO6,
MIA2, FOXB1, TMED10, TPH1, SYT13, CHRM1, LIN7C, OTOF, FAM3B, TNFAIP2, RAB8B, SNAP23, P04416, ZP4, EXOC6, ERP29, STX2, WNK4, RAB3B, ACE, GNAQ, AQP1, NOS2, ERBB4, GPR15LG,
RPH3A, KCNQ1, SYN3, EXOC2, NIBAN2, OC90, CHRM5, SNAP25, FOXD1, RAB11B, DOC2A, SLC22A16, CRHBP, PORCN, PLA2G2E, PROCA1, ZBTB7B, ABCA12, RAB11FIP1, PNPLA8, SYT4, EXOC5, CSN2, RIMS2, CHGA,
SYN2, F1SP87, SCN11A, PLA2G5, STAT5B, SYT8, STXBP5L, CPLX2, SYK, DOC2B, GPLD1, SLC51B, OXTR, ADCYAP1, SEL1L, EXOC7, SYTL2, RAB25, PCSK6, TMEM63B, ABCA1, NAPA, CKLF, RAB1A, WLS,
RAB40C, CAVIN1, TMEM167B, STXBP3, PLA2G12A, SLC30A8, SYN1, CSN3, FGF7, LIN7A, SCAMP4, COPS5, WASHC3, UNC13C, NFKBIZ, RAB15, GJA1, RAB44, STX11, EXOC1, CPLX4, TMEM63A, EXOC8, ADAM17, SCAMP2,
SYNGR2, PLA2G12B, MAFA, TMEM167A, FCER1G, RAB13, EXOC6B, ADAM8, RIMS4, STX17, SNAP29, TRAPPC11, TSPAN18, RAB40B, PLA2G3, VIP, CLNK, PLA2G10, RAB8A, TANGO2, INHBA, PLEK, SYTL1, UNC13A, SYTL4,
LOC100519023, EXOC3, SYTL3, RAB11A, PRF1, SYTL5, RAB3D, POMC, SRC, CPLX1, HNF1B, ABCB11, FSHB, DRD3, SYT1, SYNGR4, NMUR2, SLC18A2, SNAPIN, WASHC1, STX4, APOLD1, RAB10, CADPS2, SLC4A9,
STXBP2, A0A8W4FLU3, SCAMP3, EXOC3L2, TVP23A, A0A8D0NJI6, PTPRN2, KCNK1, EXOC4, CHGB, PLA2G2C, DRD4, CCL3L1, SLC51A, CCR1, STXBP1, HRH2, CRLF1, TYRO3, SCAMP5, NAGPA, PLA2G1B, SYCN, CDK16, SLC44A4,
PLA2G2D, STXBP5, PLA2G2A, A0A5G2R3N8, SYNGR3, GSDMD, LIN7B, CHRM3, STAT5A, BEST1, EDN1, RIMS3, SNCA, CORO1A, RIMS1, AQP5, PLA2G2F, RAB3A, FGG, PTPRN, CPLX3

Identifier: GO:0046903
Parent terms: is a transport
Child terms with annotated genes: histamine secretion (1); peptide secretion (20); body fluid secretion (19); canalicular bile acid transport (1); icosanoid secretion (23); secretion by cell (200); secretion by tissue (10); acid secretion (8); surfactant secretion (2)
